Organism: Mus musculus
Source: miEAA, miRPathDB GO Molecular function mature

microRNAs (1):
- mmu-miR-2861

microRNA set: repressing transcription factor binding
